Disease: Situs ambiguous
Species: Homo sapiens
Database: DisGeNET, all sources
UMLS: C1167664
Class: Congenital Abnormality

Score 0.3 or more (9):
ACVR2B, DNAH9, NODAL, LEFTY2, ZIC3, CFC1, MMP21, PKD1L1, CFAP53
